Relations of Homo sapiens UBR3 in curated interaction databases, through Pathway Commons

UBR3 interacts with ABI2 (IntAct/BioGRID) [PMID 28514442, 33961781]; AHDC1 (IntAct/BioGRID) [PMID 26186194, 28514442, 33961781]; AJUBA (BioGRID) [PMID 33961781]; AKR7L (BioGRID) [PMID 33961781]; AMHR2 (BioGRID) [PMID 33961781]; APEX1 (BioGRID) [PMID 21933813]; BAG6 (BioGRID) [PMID 24981174]; BICD2 (BioGRID) [PMID 33961781]; BMERB1 (IntAct/BioGRID) [PMID 28514442, 33961781]; BMP7 (BioGRID) [PMID 33961781]; C11orf87 (BioGRID) [PMID 33961781]; C1orf198 (BioGRID) [PMID 33961781]; CAMK1D (BioGRID) [PMID 33961781]; CFTR (IntAct/BioGRID) [PMID 26618866]; CIR1 (IntAct/BioGRID) [PMID 28514442, 33961781]; CLASP2 (BioGRID) [PMID 33961781]; CRP (IntAct/BioGRID) [PMID 28514442, 33961781]; CST5 (BioGRID) [PMID 33961781]; DUSP1 (BioGRID) [PMID 35332432]; DUSP28 (IntAct/BioGRID) [PMID 27880917]; DUX4L8 (BioGRID) [PMID 33961781]; DZIP3 (IntAct/BioGRID) [PMID 22493164]; EFCAB11 (BioGRID) [PMID 33961781]; EGFL7 (BioGRID) [PMID 33961781]; ESR2 (IntAct) [PMID 21182203].
UBR3 interacts with FAHD1 (IntAct/BioGRID) [PMID 26186194, 28514442, 33961781]; FAM163A (BioGRID) [PMID 33961781]; FAM219A (IntAct/BioGRID) [PMID 26186194, 28514442, 33961781]; FAM43A (BioGRID) [PMID 33961781]; FGF19 (BioGRID) [PMID 33961781]; GATA3 (IntAct) [PMID 26028330]; GLRA2 (IntAct/BioGRID) [PMID 26186194, 28514442, 33961781]; GPANK1 (BioGRID) [PMID 33961781]; GPR17 (BioGRID) [PMID 33961781]; GTSF1 (BioGRID) [PMID 33961781]; HLA-DRB5 (IntAct/BioGRID) [PMID 28514442, 33961781]; HOXB7 (IntAct/BioGRID) [PMID 26186194, 28514442, 33961781]; HSPB6 (IntAct/BioGRID) [PMID 26186194, 28514442, 33961781]; IFNA10 (IntAct/BioGRID) [PMID 28514442, 33961781]; IFNA16 (BioGRID) [PMID 33961781]; IFNA2 (IntAct/BioGRID) [PMID 28514442]; IFNA21 (IntAct/BioGRID) [PMID 28514442, 33961781]; IFNA5 (IntAct/BioGRID) [PMID 26186194, 28514442, 33961781]; IFNA7 (BioGRID) [PMID 33961781]; IFNA8 (IntAct/BioGRID) [PMID 26186194, 28514442, 33961781]; INSL4 (BioGRID) [PMID 33961781]; KDF1 (BioGRID) [PMID 33961781]; KIRREL1 (BioGRID) [PMID 33961781]; KIRREL2 (BioGRID) [PMID 33961781]; KLRB1 (BioGRID) [PMID 33961781].
UBR3 interacts with KRT83 (BioGRID) [PMID 33961781]; LDLRAD4 (IntAct/BioGRID) [PMID 26186194, 28514442, 33961781]; LEAP2 (BioGRID) [PMID 33961781]; LINC02908 (BioGRID) [PMID 33961781]; LY6D (BioGRID) [PMID 33961781]; MAGEA9 (BioGRID) [PMID 33961781]; MAGEA9B (BioGRID) [PMID 33961781]; MAGEC2 (BioGRID) [PMID 25590999]; MICB (BioGRID) [PMID 33961781]; MIIP (BioGRID) [PMID 33961781]; NAGA (BioGRID) [PMID 33961781]; NAGPA (IntAct/BioGRID) [PMID 28514442, 33961781]; PDLIM5 (BioGRID) [PMID 33961781]; PLA2G1B (BioGRID) [PMID 33961781]; PNKD (BioGRID) [PMID 33961781]; PTPRK (IntAct/BioGRID) [PMID 26186194, 28514442, 33961781]; RANGRF (BioGRID) [PMID 33961781]; RBM18 (IntAct/BioGRID) [PMID 26186194, 28514442, 33961781]; RBM3 (BioGRID) [PMID 26472337]; SAXO5 (IntAct/BioGRID) [PMID 28514442, 33961781]; SCYL1 (IntAct/BioGRID) [PMID 28514442]; SH3GLB2 (BioGRID) [PMID 33961781]; SHFL (BioGRID) [PMID 33961781]; SKI (BioGRID) [PMID 33961781]; SLC10A6 (BioGRID) [PMID 33961781].
UBR3 interacts with SORBS3 (BioGRID) [PMID 33961781]; SPINK14 (BioGRID) [PMID 33961781]; SPINT2 (IntAct/BioGRID) [PMID 26186194, 28514442, 33961781]; STING1 (BioGRID) [PMID 33961781]; TBRG1 (BioGRID) [PMID 33961781]; TMEM87A (BioGRID) [PMID 33961781]; TP53AIP1 (IntAct/BioGRID) [PMID 28514442, 33961781]; TRIM67 (BioGRID) [PMID 36215168]; TYROBP (BioGRID) [PMID 33961781]; UBE2A (IntAct/BioGRID) [PMID 19549727, 21816346, 25582440]; UBE2B (IntAct/BioGRID) [PMID 19549727, 21816346, 25582440]; UBE2D2 (BioGRID) [PMID 29643511]; UBE2H (BioGRID) [PMID 21933813]; UBE2Z (BioGRID) [PMID 21816346]; VIP (BioGRID) [PMID 33961781]; VIRMA (BioGRID) [PMID 29507755]; WNT1 (IntAct/BioGRID) [PMID 28514442, 33961781]; YJEFN3 (BioGRID) [PMID 33961781]; ZFP36L2 (BioGRID) [PMID 29449217]; ZP2 (BioGRID) [PMID 33961781]; ZRANB1 (BioGRID) [PMID 35944360]; ZSCAN32 (IntAct/BioGRID) [PMID 26186194, 28514442, 33961781].